Compound: CREBANINE
Species: Homo sapiens
Database: Probes & Drugs

Targets (5):
- ACHE (acetylcholinesterase (Yt blood group)): biochemical pActivity 4.98
- BCHE (butyrylcholinesterase): biochemical pActivity 4.76
- HTR2A (5-hydroxytryptamine receptor 2A): cellular pActivity 6.25
- HTR2B (5-hydroxytryptamine receptor 2B): cellular pActivity 5.77
- HTR2C (5-hydroxytryptamine receptor 2C): cellular pActivity 6.83
